Organism: Mus musculus
Source: MSigDB 2026.2.Mm, GO biological process

Members (62):
Bag4, Bax, Ntrk2, Inpp5k, Smyd3, Il6, Bdnf, Pdcd10, Epm2a, Araf, Agt, Wnt5a, Lif, Ogt, Bcar3, Ret, Ip6k2, Stk4, Pak1, Bcl2, Paqr3, Crebl2, Met, Arrb2, Gadd45a,
Il11, Trim6, Akt1, Rictor, Angpt1, Ifng, Egfr, Grk2, Inpp5j, Prkd1, Mapkap1, Mad2l2, Sptbn4, Spry2, Rassf2, Igtp, Gsk3a, Ercc6, Irgm2, Hgf, Isl1, Tek, Irgm1, Nsd1, Braf,
Cnksr3, Raf1, Bdkrb2, Stox1, Osm, Pten, Phip, Dmtn, Prkaa1, Cnot9, Bak1, Ucn

Gene set: GOBP_REGULATION_OF_PEPTIDYL_SERINE_PHOSPHORYLATION
regulation of peptidyl-serine phosphorylation
Exact source: GO:0033135
